# PMC7426400-Data Sheet 1.docx-19-ATF2 ATF2

Organism: Homo sapiens
Source: Enrichr library Rummagene transcription factors
Set type: gene sets mined from supplementary tables of open-access papers
Resource: https://rummagene.com/

Genes (10):
- JUN (Jun proto-oncogene, AP-1 transcription factor subunit)
- FOSL1 (FOS like 1, AP-1 transcription factor subunit)
- ELF1 (E74 like ETS transcription factor 1)
- SRF (serum response factor)
- CREB1 (cAMP responsive element binding protein 1)
- GATA2 (GATA binding protein 2)
- NRF1 (nuclear respiratory factor 1)
- ZBTB7A (zinc finger and BTB domain containing 7A)
- SIN3A (SIN3 transcription regulator family member A)
- TBP (TATA-box binding protein)

Study: PMC7426400
